# maternal placenta development

Organism: Mus musculus
Source: Gene Ontology annotations
Aspect: biological process
Evidence codes: IEA electronic annotation; IGI genetic interaction; IMP mutant phenotype; ISO sequence orthology; ISS sequence or structural similarity

Maternally driven process whose specific outcome is the progression of the placenta over time, from its formation to the mature structure. The placenta is an organ of metabolic interchange between fetus and mother, partly of embryonic origin and partly of maternal origin.

Genes annotated directly (13):
- Akt1 (Akt serine/threonine kinase 1): acts upstream of or within, IMP PMID:12783884
- Bmpr2 (bone morphogenetic protein receptor type 2): acts upstream of or within, IMP PMID:23676498
- Dazap1 (DAZ associated protein 1): acts upstream of or within, IMP (results in development of decidua) PMID:18669443
- Ldoc1 (regulator of NFKB signaling): acts upstream of or within, IMP PMID:25468940
- Nodal (nodal growth differentiation factor): acts upstream of or within, IMP PMID:22378764
- Nr2f2 (nuclear receptor subfamily 2, group F, member 2): acts upstream of or within, IMP PMID:17404209
- Prdm1 (PR domain containing 1, with ZNF domain): acts upstream of or within, IMP (results in development of placenta) PMID:15750184
- Prdx3 (peroxiredoxin 3): acts upstream of or within, IMP PMID:18544346
- Prnp (prion protein): involved in, ISO; IEA
- Rxra (retinoid X receptor alpha): acts upstream of or within, IGI with Rxrb PMID:9892670
- Rxrb (retinoid X receptor beta): acts upstream of or within, IGI with Rxra PMID:9892670
- Stox2 (storkhead box 2): involved in, ISS; IEA
- Tmed2 (transmembrane p24 trafficking protein 2): involved in, IMP PMID:20178780

Further genes annotated to more specific terms (31):
Pla2g4a, Kiss1, Ptgis, Ghrl, Stc1, Ctsl, Tcf23, Ptn, Il11ra1, Mapk3, Ctsb, Ptgs2, Ndp, Parp2, Mapk1, Cdh1, Lif, Stc2, Dcaf13, Vdr, Junb, Tppp3, Ndrg3, Cited2, Ghsr,
Dedd, Parp1, Ash1l, Ppard, Bsg, Epor

Identifier: GO:0001893
Parent terms: is a developmental process involved in reproduction; is a maternal process involved in female pregnancy; is a animal gross anatomical part developmental process; part of placenta development
Child terms with annotated genes: decidualization (31)
